Organism: Homo sapiens
Source: Harmonizome dataset GO Biological Process Annotations 2015
Set type: biological process

Genes (308):
R3HDML COL4A3 DAB2IP IFI16 C4BPB CD59 CST9 TFAP2B SLPI IGBP1 CST4 SPP2 SPINK1 CST6 CDC27 MDM2 SORL1 CARD17P AGT LCN1 APLP2 KLHL22 PI3 IDE CST3
LXN CST8 CPAMD8 PTPN3 USP17L2 PBK HMSD WFDC2 TIMP4 IFI6 PRDX3 NLE1 UBE2E1 RECK UCHL5 SHH PSEN1 OPRPN SPINT2 TAF9 PAX2 SUFU ZNF207 MMP9 TMEM59
BIRC3 RAF1 WFDC1 SPINK6 ANOS1 C4BPA SIAH2 PI16 PSMG2 SFRP2 SERPINB9 PLAUR HSP90AB1 ECM1 WNT1 TIMP2 CRIM1 RPS6KA3 SERPINA7 TFPI2 RNF34 SERPINB12 CD55 PRDX5 SPINK14
SRC ANAPC5 C5 TRIAP1 FNIP1 SERPINA5 PLK1 SERPINB6 SERPINA12 CD109 CST9L PLAT BUB1B IL6 WFDC8 SERPINI2 ANAPC7 ATRAID CD46 BIRC7 BIRC6 TRIM39 CDK5 SERPINF1 SPINT3
SPINK5 FABP1 CSTA WFIKKN1 CSNK2A2 COL7A1 GIPC1 CAST SERPING1 CST2 UBE2C SERPIND1 BIRC8 WFIKKN2 PSMF1 ITIH1 CRYAB SERPINB4 IL24 WFDC10B BIRC5 WNT9A PDCL3 SERPINB1 SERPINA9
KLF4 BUB1 SERPINB8 PICALM WFDC5 WFDC3 TIMP1 ITIH4 WFDC12 NR1H2 BCL2L12 KNG1 SPINK4 NELL1 VEGFA CARD18 CDC16 SH3RF1 DPEP1 TNFAIP8 APP PML INS MAD1L1 PCID2
WFDC10A ITIH5 SPINK2 SERPINB11 CDC23 N4BP1 SERPINA6 UBXN1 ARRB1 RFFL CR1 HDAC6 F2 DHCR24 GABARAPL2 SPINT4 UBE2D1 CHAC1 CST1 SERPINC1 ANAPC1 SPINK9 SNCA GPC3 FURIN
CST11 C3 ANAPC2 PEBP1 COL6A3 SERPINA4 GPX1 CRB2 ATM DDX3X PAK2 AHSG XIAP RAB23 SPINK8 SERPINH1 TIMP3 SFN MAD2L1 AVP SPINK7 MICAL1 SENP1 SERPINE1 CLN8
SERPINB2 PI15 GAS6 HGF SERPINE3 CST5 SERPINA11 SERPINA1 HFE AMBP PTTG1 BIRC2 CD44 AKT1 CCAR2 AQP1 ARRB2 MAD2L2 CSTL1 TFPI NOL3 DNAJB6 ANAPC10 SVIP SERPINA10
PAPLN LAMTOR5 CPB2 CSNK2A1 WFDC13 ANAPC11 MT3 SERPINF2 SPOCK1 SERPINB7 NGF TEX14 PROS1 FETUB COL28A1 BAG5 CST7 CDKN2D FBXO5 SPOCK3 SERPINI1 MRTFA CDC20 UMODL1 RENBP
CENPF PARK7 CD27 BAG6 APC NAIP MAP2K5 INTS1 ITIH3 VTN PRKCG A2M GLG1 TPR SERPINB3 POR ITIH6 PCSK1N THBS1 OPHN1 SPINK13 ANAPC4 USP14 HRG RAG1
TNFSF14 TTK STIL BST2 VIL1 RPS6KA1 GPI CARD16 SERPINA3 GAS1 USP44 LRRK2 SNX12 TLK2 BUB3 SERPINE2 NLRC4 USP47 CLN3 SPINT1 FHIT WAC DNAJC1 LEF1 SERPINB5
ITIH2 SERPINB10 CSTB SERPINB13 IL10 HERPUD1 CDC26 SSPOP

Gene list: negative regulation of protein processing
Any process that decreases the rate, frequency or extent of protein maturation by peptide bond cleavage. (Gene Ontology, GO_0010955)
Link: http://amigo.geneontology.org/amigo/term/GO:0010955
